Relations of Homo sapiens MIR324 in curated interaction databases, through Pathway Commons

MIR324 interacts with AGO2 (BioGRID) [PMID 31527801].